Signature: Leukemia_Gebauer05_34genes
Species: Homo sapiens
Database: GeneSigDB
Description: Table 3b. Genes which are significantly regulated by stimulation with 1 ng/ml IL-1Beta in SW1353 cells (b; the values for MMP-3 were beyond the linear range of the measurement and were  therefore  not included in b). Given are the ratios IL-1beta-stimulated vs controls. Genes that are listed for both cellular model systems are shown in bold. (R:ratio; ns: not significant); 312 investigated genes  IL-1beta significantly up-regulated 11 genes and significantly downregulated eight genes (P<0.05 and 1.2X absolute foldchange in at least two time points) in SW1353 cells
Tissue: Leukemia
Study organism: Human
Platform: Custom cDNA Array
Source paper: PMID 15950496, Table3b1

Genes (34):
- CD44 (CD44 molecule (IN blood group))
- LIF (LIF interleukin 6 family cytokine)
- RUNX1 (RUNX family transcription factor 1)
- GDF5 (growth differentiation factor 5)
- DUSP6 (dual specificity phosphatase 6)
- COL1A2 (collagen type I alpha 2 chain)
- SPP1 (secreted phosphoprotein 1)
- SCIN (scinderin)
- MATN2 (matrilin 2)
- HAPLN1 (hyaluronan and proteoglycan link protein 1)
- GDF10 (growth differentiation factor 10)
- COL10A1 (collagen type X alpha 1 chain)
- A2M (alpha-2-macroglobulin)
- PTH1R (parathyroid hormone 1 receptor)
- TNFAIP6 (TNF alpha induced protein 6)
- MMP13 (matrix metallopeptidase 13)
- COL2A1 (collagen type II alpha 1 chain)
- FGFR2 (fibroblast growth factor receptor 2)
- NFKB1 (nuclear factor kappa B subunit 1)
- RELA (RELA proto-oncogene, NF-kB subunit)
- GREM1 (gremlin 1, DAN family BMP antagonist)
- MATN3 (matrilin 3)
- COMP (cartilage oligomeric matrix protein)
- IL6 (interleukin 6)
- JUN (Jun proto-oncogene, AP-1 transcription factor subunit)
- IL1B (interleukin 1 beta)
- TXNRD1 (thioredoxin reductase 1)
- IL1A (interleukin 1 alpha)
- MMP1 (matrix metallopeptidase 1)
- FOS (Fos proto-oncogene, AP-1 transcription factor subunit)
- BMP2 (bone morphogenetic protein 2)
- NFKBIE (NFKB inhibitor epsilon)
- CFH (complement factor H)
- NOS2 (nitric oxide synthase 2)
